Organism: Homo sapiens
Source: miEAA, miRPathDB GO Biological process mature

microRNAs (25):
hsa-miR-200a-3p, hsa-miR-181a-5p, hsa-miR-27a-3p, hsa-miR-423-3p, hsa-miR-125b-5p, hsa-miR-193b-3p, hsa-miR-451a, hsa-miR-223-3p, hsa-miR-126-3p, hsa-miR-495-3p, hsa-miR-615-3p, hsa-miR-125a-5p, hsa-miR-15b-5p, hsa-miR-181b-5p, hsa-miR-155-5p, hsa-miR-29b-1-5p, hsa-miR-378a-3p, hsa-miR-668-3p, hsa-miR-16-5p, hsa-miR-5003-5p, hsa-miR-708-5p, hsa-miR-143-3p, hsa-miR-23a-3p, hsa-miR-205-5p, hsa-miR-144-3p

microRNA set: protein import into nucleus
